prophage integrase activity
Escherichia coli K-12, Gene Ontology annotations

Catalysis of the integration of prophage DNA into a target DNA molecule, usually a bacterial chromosome, via a sequence-specific recombination event which involves the formation of an intasome, a DNA-protein-complex designed for site-specific recombination of the phage and host DNA.

Identifier: GO:0008979
Synonyms: integrase activity involved in establishment of integrated proviral latency
Parent terms: is a site-specific recombinase activity
Aspect: molecular function
Evidence codes: IBA biological aspect of ancestor; IMP mutant phenotype; ISS sequence or structural similarity

Genes annotated directly (5):
- intZ (putative phage integrase IntZ): enables, IBA
- intS (prophage CPS-53 integrase): enables, IBA
- intD (putative integrase): enables, ISS PMID:2553674
- intF (putative phage integrase): enables, IBA
- intA (integrase IntA): enables, IMP PMID:7511583; IBA
